Zfp202 (zinc finger protein 202)
Mus musculus, DoRothEA, low-confidence levels D and E

Confidence scale: A (highest, curated) to E (lowest, predicted from motifs or co-expression)

Confidence E, negative mode of regulation (567):
Tefm, 2310057M21Rik, Usp42, Rbm10, Wdr5, Tyw2, Setdb1, Srsf7, E4f1, Gpn2, Smarcd1, Esf1, Fbxo22, Ube2o, Msto1, Bccip, Cactin, Iqcb1, Mitd1, Ncoa5, Pomgnt1, Polr2d, Klhl18, Alkbh2, Adpgk,
Mterf1a, Nifk, Eri1, Tjap1, Eral1, Vma12, Pogk, Utp25, Mrpl46, Uqcc1, Wdcp, Msantd2, Xpo5, Hnrnph3, Ddx20, Imp4, Lime1, Dcaf4, Yars2, Trmt5, Tcof1, Zfp879, Cxxc1, Pom121, Gemin6,
Atxn7l2, Cnksr1, Polr1c, Abhd16a, Zfp661, Morc2b, Tmem138, Aup1, Tra2a, Rsad1, Mtg2, Tubgcp4, Mzf1, Ccdc137, Nle1, Rexo4, Mis12, Ube2z, Kin, Gmeb1, Actr5, Vps16, Txnl4b, Ptcd1, Znhit6,
Polr3d, LTO1, Umps, Ptbp1, Ppp1r10, Prmt5, Eef1e1, Dnajc2, Brpf1, Nup205, Taok2, Colgalt1, Brd2, Rpusd4, Eef2kmt, Catsperh, Zbtb48, Adprs, Hgh1, Nsun5, Dhx30, Ddx51, Edrf1, Psme2b, Chordc1,
Zfp78, Taf5, Mettl2, Dhodh, Capn15, Lins1, Prpf4, Commd5, Mars1, Nup62, Cpsf7, Tardbp, Mto1, Dnaja3, Gatd1, Bms1, Nom1, Ppat, Eif1ad, Crtc2, Pomt2, Tbrg4, Wdr89, Ucp3, Aen,
Usp21, Maskbp3, Abcf2, Trnt1, Chmp7, Lrrc14, Pak1ip1, Zscan22, Cfap157, Ppan, Zscan25, Armc5, Ddx56, Ints15, Myh3, Srsf1, Use1, Zbtb35, Lyar, U2af2, Anks6, Smarcc1, Ddx39a, Trim28, Edc3,
Atxn7l3, Rbm4, Chrna10, Ube2j2, Emg1, Zc3h7b, Trim65, Tatdn2, Rbm14, Mettl1, Nup42, Paxip1, Dennd4b, Amacr, Ilkap, Pinx1, Carnmt1, Mus81, Dgcr8, Rae1, Elp1, Mettl3, Ripk1, Zfp212, Tcerg1,
Atp13a1, Ube2g2, Entr1, Mutyh, Trmt1, Noc2l, Krtcap2, Saal1, Morc2a, Prr14l, Scrib, Zfp105, Senp1, Safb, Poglut1, Fem1al, Dcaf17, Supt20, Supt7l, Tmem216, Rpp38, Pdcd2, Suv39h2, Rnps1, Heatr1,
Banp, Pgs1, Fus, Zfp786, Toe1, Snrnp40, Gga3, Rrp1b, Timeless, Timm21, Rbbp5, Pus7, Fsaf1, Rbm28, Zfp276, Wrap73, Polr3b, Isy1, Emc1, Prr3, Gemin5, Exosc3, Ferry3, Mcrs1, Zw10,
Rpp40, Acin1, Atat1, Atg16l1, Fiz1, Setd4, Gatc, Nme6, Poldip3, Unk, Kctd6, Pfas, Pus3, Daxx, Pms1, Metap1d, Yae1d1, Zfp146, Eif2b5, Dpagt1, Glyr1, Pdcd7, Csrnp2, Ptcd3, Zscan29,
Trp53, Rer1, Zfp239, Ubqln4, Cox10, Abcf3, Zgpat, Lrwd1, Otud4, Srsf6, Upf1, Ltv1, Gphr, Wdr75, Polr3e, Pnpt1, Nvl, Abca1, Klhdc4, Rpf2, Golga3, Utp18, Pdcd2l, Polr2h, Gorab,
Mettl18, Tsfm, Wdr46, Pold2, Fam133b, Hars2, Zfp316, Med17, Nol12, Ndufaf4, Ssrp1, E2f4, Mepce, Tmem201, Ammecr1l, Rrp12, Gps2, Strn4, Hinfp, Phf12, Polr3a, Grwd1, Utp14b, Tsen2, Sympk,
Zc3h11a, Lsg1, Ankhd1, Smg5, B3gat3, Sart3, Atxn2l, Tasor2, Flad1, Odf2, Slc5a6, Slfnl1, Actl6a, Wdr33, Isg20l2, Zfp354a, Prpf38a, Rpia, Dusp12, Urb1, Nat9, Zdhhc23, Zcchc9, Zfp263, 1700030J22Rik,
Gpn1, Dkc1, Ddx23, Smyd5, Pcf11, Dhx9, Nol8, Dhx34, Nelfcd, Tarbp2, Ciao1, Rslcan18, Qsox2, Rcc2, Kdm2a, Cad, Wrap53, Ddx55, Utp20, Utp6, Bax, Dph2, Thoc6, Ercc4, Cfap298,
Wdr36, Urgcp, Pold1, Sap30bp, Pwwp2a, Zdhhc18, Strip1, Zfp7, Nup35, Lsm7, Surf6, Prcc, Pus1, Pygo2, Ngdn, Taf1a, Trim68, Aarsd1, Twnk, Rbm26, Rxylt1, Ipo4, Rpp21, Asb6, Ppid,
Ttc9c, Ankrd49, Ino80, Eef1d, Smpd4, Brix1, Zfp317, Exo5, Trmt61a, Slc12a9, Nop56, Utp14a, Rrs1, Fbxo45, Mdn1, Psme2, Cdk10, Pdcd11, Anapc7, Smg7, Pam16, Kri1, Zfp335, Eya3, Tgds,
Senp3, Kctd13, Spout1, Zdhhc16, C87436, Mtrfr, Zbtb49, Klc2, Edc4, Itfg2, Tyw5, Pcnx4, Drg2, Nxf1, Gar1, Prdm15, Neurl4, Cct4, Riox2, Snx11, Nol9, Zfp623, Zc3hc1, Nr2c2ap, Rfc4,
Zfy2, Tmem260, Fem1a, Tango6, Kansl2, Zbed4, Aars2, Tepsin, Med19, Mak16, Mrpl38, Rrp8, Srrt, Pcid2, Nat10, Airim, Zfp354b, Pop5, Cog2, Zfp558, Setd6, Chtop, Pelp1, Them4, Slc25a17,
Zfp65, Hnrnph1, Trmt13, Crygs, Pdrg1, Wdr4, Zfp691, Fbxo5, Ptrh2, Ncbp1, 1810009A15Rik, Rbm22, Sirt7, Polr1b, Nsun2, Taf4, Dus3l, Cnot3, Ctu2, Tti1, Exosc2, Polg, Trim27, Ptprf, Ddx27,
Zc3h18, Ncbp3, Nol11, Med20, Smarcad1, Zfp646, Tsen54, Faap100, Nufip1, Rrp1, Ttll11, Bcs1l, Mms19, Eif2b1, Cdk13, Thada, Dnajc16, Bysl, Mterf3, Riok1, Gcn1, Lyg1, Lig3, Tdg, Zkscan5,
Ddx31, Abcb6, Zfp941, Ctu1, Zfp473, Ttc4, Mterf1b, Dph7, Mbd1, Gba2, Top3a, Derl2, Brd9, Ints11, Ncbp2, Hars1, Atr, Tex10, Ep400, Rangap1, Txlna, Gosr2, Cherp, Fnta, Akap8,
Trmt6, Nol6, Dhx33, Pum3, Fastkd3, Hnrnpc, Mphosph10, Zfp384, Coil, Plxna1, Zfy1, Mbd3, L3mbtl2, Axin1, Bod1, Pycr2, Zfp410, Clk2, Shq1, Letm1, Zfp746, Cybc1, Pisd, Ears2, Def8,
Sf3b3, Ilf3, Zfp830, Eed, Tbccd1, Ttll4, Tent4a, Ptpn2, Dcaf13, Mrm1, Qtrt2, Scaf4, Trmt44, Zcchc8, Ddx49, Tada2a, Coasy
